Organism: Danio rerio
Source: Gene Ontology annotations
Aspect: biological process
Evidence codes: ISS sequence or structural similarity

Genes annotated directly (1):
- lhx1a (LIM homeobox 1a): involved in, ISS

GO term: comma-shaped body morphogenesis
The process in which the comma-shaped body is generated and organized. The comma-shaped body is the precursor structure to the S-shaped body that contributes to the morphogenesis of the nephron.
Identifier: GO:0072049
Parent terms: is a anatomical structure morphogenesis; part of nephron morphogenesis
